Synaptic term: synaptic membrane
Species: Homo sapiens
Database: SynGO
GO term: GO:0097060

Annotated genes (5):
- ANXA1 (annexin A1): PMID 8335093 (intacttissue, wb, generic, antibody)
- CDH8 (cadherin 8): PMID 25158904 (intacttissue, cultneuron, em, confocal, antibody)
- NPTN (neuroplastin): PMID 22389504 (intacttissue, cultneuron, nonneuron, confocal, fret, ip, antibody)
- RALA (RAS like proto-oncogene A): PMID 19823667 (intacttissue, wb, generic, antibody)
- RAP2A (RAP2A, member of RAS oncogene family): PMID 20159449 (intacttissue, wb, generic, antibody)
